# photoreceptor cell R7 stalk

Organism: Drosophila melanogaster
Source: FlyBase phenotype annotations (phenotypic class, or the anatomical structure affected)

Any eye photoreceptor cell stalk (FBbt:00005883) that is part of some photoreceptor cell R7 (FBbt:00004225).

Genes whose perturbation gives this phenotype (1):
- PIP82 (PIP82): PIP82<1bpΔ> PMID:32579558

Identifier: FBbt:00005890
Parent terms: is a eye photoreceptor cell stalk; part of photoreceptor cell R7
